# Adrenal_gland (part 1 of 6)

Organism: Homo sapiens
Source: Enrichr library Jensen TISSUES
Set type: genes or proteins expressed in a tissue or cell type
Resource: http://tissues.jensenlab.org/

Genes (16111):
61E3, A-575C2, A1BG, A1CF, A2A3Q1, A2BGT6, A2M, A2ML1, A4D104, A4D1Z2, A4GALT, A6NFM0, A8MUH5, A8MV45, A8MW02, A8MZ04, AAAS, AACS, AADAC, AADACL2, AADACL4, AADAT, AAGAB, AAK1, AAMDC,
AAMP, AANAT, AAR2, AARD, AARS1, AARS2, AASDH, AASDHPPT, AASS, AATF, ABAT, ABCA1, ABCA10, ABCA12, ABCA13, ABCA2, ABCA3, ABCA5, ABCA6, ABCA7, ABCA8, ABCA9, ABCB1, ABCB10, ABCB11,
ABCB4, ABCB5, ABCB7, ABCB8, ABCB9, ABCC1, ABCC10, ABCC11, ABCC12, ABCC2, ABCC3, ABCC4, ABCC5, ABCC6, ABCC8, ABCC9, ABCD1, ABCD2, ABCD3, ABCD4, ABCE1, ABCF1, ABCF2, ABCF3, ABCG1,
ABCG2, ABCG4, ABCG5, ABCG8, ABHD1, ABHD10, ABHD11, ABHD12, ABHD12B, ABHD13, ABHD14A-ACY1, ABHD14B, ABHD15, ABHD16A, ABHD16B, ABHD17B, ABHD17C, ABHD18, ABHD2, ABHD3, ABHD4, ABHD5, ABHD6, ABHD8, ABI1,
ABI2, ABI3, ABI3BP, ABITRAM, ABL1, ABL2, ABLIM1, ABLIM2, ABLIM3, ABR, ABRA, ABRACL, ABRAXAS1, ABRAXAS2, ABT1, ABTB1, ABTB2, AC002321, AC026703, AC115618, AC145205, AC145212, ACAA1, ACAA2, ACACA,
ACACB, ACAD10, ACAD11, ACAD8, ACAD9, ACADL, ACADM, ACADS, ACADSB, ACADVL, ACAP1, ACAP2, ACAP3, ACAT1, ACAT2, ACBD3, ACBD4, ACBD5, ACBD6, ACCS, ACCSL, ACD, ACE, ACE2, ACER1,
ACER2, ACER3, ACHE, ACIN1, ACKR1, ACKR3, ACLY, ACMSD, ACO1, ACO2, ACOD1, ACOT1, ACOT11, ACOT12, ACOT13, ACOT2, ACOT4, ACOT6, ACOT7, ACOT8, ACOT9, ACOX1, ACOX2, ACOX3, ACOXL,
ACP1, ACP2, ACP3, ACP5, ACP6, ACP7, ACRBP, ACSBG1, ACSBG2, ACSF2, ACSF3, ACSL1, ACSL3, ACSL4, ACSL5, ACSL6, ACSM1, ACSM3, ACSM4, ACSM5, ACSM6, ACSS1, ACSS2, ACSS3, ACTA1,
ACTA2, ACTB, ACTBL2, ACTC1, ACTG1, ACTG2, ACTL6A, ACTL6B, ACTL7A, ACTL8, ACTL9, ACTMAP, ACTN1, ACTN2, ACTN4, ACTR10, ACTR1A, ACTR1B, ACTR2, ACTR3, ACTR3B, ACTR3C, ACTR5, ACTR6, ACTR8,
ACTRT2, ACTRT3, ACVR1, ACVR1B, ACVR1C, ACVR2A, ACVR2B, ACVRL1, ACY1, ACY3, ACYP1, ACYP2, ADA, ADA2, ADAD1, ADAD2, ADAM10, ADAM12, ADAM15, ADAM17, ADAM19, ADAM2, ADAM22, ADAM23, ADAM28,
ADAM29, ADAM32, ADAM33, ADAM7, ADAM8, ADAM9, ADAMDEC1, ADAMTS1, ADAMTS10, ADAMTS12, ADAMTS13, ADAMTS14, ADAMTS15, ADAMTS18, ADAMTS19, ADAMTS2, ADAMTS20, ADAMTS3, ADAMTS4, ADAMTS5, ADAMTS6, ADAMTS7, ADAMTS9, ADAMTSL1, ADAMTSL2,
ADAMTSL3, ADAMTSL4, ADAMTSL5, ADAP2, ADAR, ADARB1, ADARB2, ADAT1, ADAT2, ADAT3, ADCK1, ADCK2, ADCK5, ADCY1, ADCY10, ADCY2, ADCY3, ADCY4, ADCY5, ADCY6, ADCY7, ADCY8, ADCY9, ADCYAP1R1, ADD1,
ADD2, ADD3, ADGRA1, ADGRA2, ADGRA3, ADGRB1, ADGRB2, ADGRB3, ADGRD1, ADGRE2, ADGRE3, ADGRE5, ADGRF1, ADGRF2P, ADGRF3, ADGRF4, ADGRF5, ADGRG1, ADGRG3, ADGRG4, ADGRG5, ADGRG6, ADGRG7, ADGRL1, ADGRL2,
ADGRL3, ADGRL4, ADGRV1, ADH1A, ADH1B, ADH4, ADH5, ADH6, ADHFE1, ADI1, ADIG, ADIPOQ, ADIPOR1, ADIPOR2, ADIRF, ADISSP, ADK, ADM, ADM2, ADNP, ADNP2, ADO, ADORA2A, ADORA3, ADPGK,
ADPRH, ADPRHL1, ADPRM, ADPRS, ADRA1A, ADRA1B, ADRA1D, ADRA2C, ADRM1, ADSL, ADSS1, ADSS2, AEBP1, AEBP2, AEN, AF131215, AFAP1, AFAP1L1, AFAP1L2, AFDN, AFF1, AFF3, AFF4, AFG1L, AFG2A,
AFG2B, AFG3L2, AFM, AFMID, AFP, AFTPH, AGA, AGAP1, AGAP2, AGAP3, AGAP4, AGAP5, AGAP6, AGAP7P, AGBL1, AGBL2, AGBL3, AGBL4, AGBL5, AGFG1, AGFG2, AGGF1, AGK, AGL, AGMAT,
AGMO, AGO1, AGO2, AGO3, AGO4, AGPAT1, AGPAT2, AGPAT3, AGPAT4, AGPAT5, AGPS, AGR2, AGR3, AGRN, AGRP, AGT, AGTPBP1, AGTR1, AGTR2, AGTRAP, AGXT, AHCTF1, AHCY, AHCYL1, AHCYL2,
AHDC1, AHI1, AHNAK, AHNAK2, AHR, AHSA1, AHSA2P, AHSG, AIDA, AIF1, AIF1L, AIFM1, AIFM2, AIFM3, AIG1, AIM2, AIMP1, AIMP2, AIP, AIRIM, AJAP1, AJUBA, AK096379, AK1, AK2,
AK3, AK4, AK5, AK7, AK8, AK9, AKAIN1, AKAP1, AKAP10, AKAP11, AKAP12, AKAP13, AKAP17A, AKAP19, AKAP3, AKAP5, AKAP6, AKAP7, AKAP8, AKAP8L, AKAP9, AKIP1, AKIRIN1, AKIRIN2, AKNA,
AKNAD1, AKR1A1, AKR1B1, AKR1B10, AKR1B15, AKR1C1, AKR1C2, AKR1C3, AKR1C4, AKR1C8, AKR1D1, AKR1E2, AKR7A2, AKR7A3, AKT1, AKT1S1, AKT2, AKT3, AKTIP, AL354822, AL354898, AL583828, AL592170, AL603926, ALAD,
ALAS1, ALAS2, ALB, ALCAM, ALDH16A1, ALDH18A1, ALDH1A1, ALDH1A2, ALDH1A3, ALDH1B1, ALDH1L1, ALDH1L2, ALDH2, ALDH3A1, ALDH3A2, ALDH3B2, ALDH4A1, ALDH5A1, ALDH6A1, ALDH7A1, ALDH8A1, ALDH9A1, ALDOA, ALDOB, ALDOC,
ALG1, ALG10, ALG10B, ALG12, ALG13, ALG14, ALG2, ALG3, ALG5, ALG6, ALG8, ALG9, ALK, ALKAL1, ALKAL2, ALKBH1, ALKBH2, ALKBH3, ALKBH4, ALKBH5, ALKBH6, ALKBH7, ALKBH8, ALLC, ALMS1,
ALOX12, ALOX12B, ALOX15, ALOX5, ALOX5AP, ALOXE3, ALPK1, ALPK2, ALPK3, ALPL, ALS2, ALS2CL, ALX1, ALYREF, AMACR, AMBP, AMBRA1, AMD1, AMDHD1, AMDHD2, AMELX, AMELY, AMER3, AMFR, AMH,
AMHR2, AMIGO1, AMIGO2, AMIGO3, AMMECR1, AMMECR1L, AMN, AMN1, AMOT, AMOTL1, AMOTL2, AMPD1, AMPD2, AMPD3, AMPH, AMT, AMY1A, AMY1B, AMY1C, AMY2A, AMY2B, AMZ1, AMZ2, ANAPC1, ANAPC10,
ANAPC11, ANAPC13, ANAPC15, ANAPC16, ANAPC2, ANAPC4, ANAPC5, ANAPC7, ANG, ANGEL1, ANGEL2, ANGPT1, ANGPT2, ANGPT4, ANGPTL1, ANGPTL2, ANGPTL3, ANGPTL4, ANGPTL5, ANGPTL6, ANGPTL7, ANK1, ANK2, ANK3, ANKAR,
ANKEF1, ANKFN1, ANKFY1, ANKH, ANKHD1, ANKIB1, ANKK1, ANKLE1, ANKLE2, ANKMY1, ANKMY2, ANKRA2, ANKRD10, ANKRD11, ANKRD12, ANKRD13A, ANKRD13B, ANKRD13C, ANKRD13C-DT, ANKRD13D, ANKRD16, ANKRD17, ANKRD18A, ANKRD18B, ANKRD2,
ANKRD20A1, ANKRD20A2P, ANKRD20A4P, ANKRD22, ANKRD23, ANKRD24, ANKRD26, ANKRD27, ANKRD28, ANKRD29, ANKRD30A, ANKRD30B, ANKRD31, ANKRD33, ANKRD33B, ANKRD34A, ANKRD34B, ANKRD34C, ANKRD35, ANKRD36, ANKRD36C, ANKRD37, ANKRD39, ANKRD40, ANKRD42,
ANKRD44, ANKRD46, ANKRD49, ANKRD50, ANKRD52, ANKRD54, ANKRD6, ANKRD61, ANKRD7, ANKRD9, ANKS1A, ANKS1B, ANKS3, ANKS4B, ANKS6, ANKUB1, ANKZF1, ANLN, ANO1, ANO10, ANO2, ANO3, ANO4, ANO5, ANO6,
ANO7, ANO8, ANO9, ANOS1, ANP32A, ANP32B, ANP32D, ANP32E, ANPEP, ANTKMT, ANTXR1, ANTXR2, ANXA1, ANXA10, ANXA11, ANXA13, ANXA2, ANXA2R, ANXA3, ANXA4, ANXA5, ANXA6, ANXA7, ANXA8, ANXA8L1,
ANXA9, AOAH, AOC1, AOC2, AOC3, AOPEP, AOX1, AP1AR, AP1B1, AP1G1, AP1G2, AP1M1, AP1M2, AP1S1, AP1S2, AP2A1, AP2A2, AP2B1, AP2M1, AP2S1, AP3B1, AP3B2, AP3D1, AP3M1, AP3M2,
AP3S1, AP3S2, AP4B1, AP4E1, AP4M1, AP4S1, AP5M1, AP5S1, AP5Z1, APAF1, APBA1, APBA2, APBA3, APBB1, APBB1IP, APBB2, APBB3, APC, APC2, APCDD1, APCS, APEH, APEX1, APEX2, APH1A,
APH1B, API5, APIP, APLF, APLN, APLNR, APLP1, APLP2, APMAP, APOA1, APOA2, APOA4, APOA5, APOB, APOBEC2, APOBEC3A, APOBEC3C, APOBEC3D, APOBEC3F, APOBEC3G, APOBEC3H, APOBEC4, APOBR, APOC1, APOC2,
APOC3, APOD, APOE, APOH, APOL1, APOL2, APOL3, APOL4, APOL5, APOL6, APOLD1, APOM, APOO, APOOL, APP, APPBP2, APPL1, APPL2, APRT, APTX, AQP1, AQP11, AQP6, AQP7, AQP8,
AQR, ARAF, ARAP1, ARAP2, ARAP3, ARB2A, ARC, ARCN1, AREG, AREL1, ARF1, ARF3, ARF4, ARF5, ARF6, ARFGAP1, ARFGAP2, ARFGAP3, ARFGEF1, ARFGEF2, ARFGEF3, ARFIP1, ARFIP2, ARFRP1, ARG1,
ARG2, ARGFX, ARGLU1, ARHGAP1, ARHGAP10, ARHGAP11A, ARHGAP12, ARHGAP15, ARHGAP17, ARHGAP18, ARHGAP19, ARHGAP20, ARHGAP21, ARHGAP22, ARHGAP23, ARHGAP24, ARHGAP25, ARHGAP26, ARHGAP28, ARHGAP29, ARHGAP30, ARHGAP31, ARHGAP32, ARHGAP33, ARHGAP35,
ARHGAP36, ARHGAP39, ARHGAP4, ARHGAP40, ARHGAP42, ARHGAP44, ARHGAP45, ARHGAP5, ARHGAP6, ARHGAP9, ARHGDIA, ARHGDIB, ARHGDIG, ARHGEF1, ARHGEF10, ARHGEF10L, ARHGEF11, ARHGEF12, ARHGEF15, ARHGEF16, ARHGEF17, ARHGEF18, ARHGEF19, ARHGEF2, ARHGEF25,
ARHGEF26, ARHGEF28, ARHGEF3, ARHGEF33, ARHGEF35, ARHGEF37, ARHGEF38, ARHGEF39, ARHGEF4, ARHGEF40, ARHGEF5, ARHGEF6, ARHGEF7, ARHGEF9, ARID1A, ARID1B, ARID2, ARID3A, ARID4A, ARID4B, ARID5A, ARID5B, ARIH1, ARIH2, ARK2C,
ARK2N, ARL1, ARL10, ARL11, ARL13A, ARL13B, ARL14, ARL14EP, ARL15, ARL16, ARL17B, ARL2, ARL2BP, ARL3, ARL4A, ARL4C, ARL4D, ARL5A, ARL5B, ARL5C, ARL6, ARL6IP1, ARL6IP4, ARL6IP5, ARL6IP6,
ARL8A, ARL8B, ARLN, ARMC1, ARMC10, ARMC2, ARMC3, ARMC5, ARMC6, ARMC7, ARMC8, ARMC9, ARMCX1, ARMCX2, ARMCX3, ARMCX4, ARMCX5, ARMCX6, ARMH1, ARMH3, ARMH4, ARNT, ARNT2, ARPC1A, ARPC2,
ARPC3, ARPC4, ARPC5, ARPC5L, ARPIN, ARPP19, ARRB1, ARRB2, ARRDC1, ARRDC1-AS1, ARRDC2, ARRDC3, ARRDC4, ARSA, ARSB, ARSD, ARSF, ARSG, ARSI, ARSJ, ARSK, ART1, ART3, ART4, ART5,
ARV1, ARVCF, AS3MT, ASAH1, ASAH2, ASAH2B, ASAP1, ASAP2, ASAP3, ASB1, ASB10, ASB13, ASB14, ASB15, ASB18, ASB2, ASB3, ASB4, ASB5, ASB6, ASB7, ASB8, ASB9, ASCC1, ASCC2,
ASCC3, ASCL3, ASF1A, ASH1L, ASH2L, ASIC2, ASIC3, ASIC4, ASL, ASMTL, ASNS, ASNSD1, ASPA, ASPDH, ASPG, ASPH, ASPHD1, ASPM, ASPN, ASPRV1, ASPSCR1, ASRGL1, ASS1, ASTE1, ASTL,
ASTN1, ASTN2, ASXL1, ASXL2, ASXL3, ASZ1, ATAD1, ATAD2, ATAD2B, ATAD3A, ATAD3B, ATAD3C, ATAD5, ATCAY, ATE1, ATF1, ATF2, ATF3, ATF4, ATF5, ATF6, ATF7, ATF7IP, ATF7IP2, ATG10,
ATG101, ATG12, ATG13, ATG14, ATG16L1, ATG16L2, ATG2A, ATG2B, ATG3, ATG4A, ATG4B, ATG4C, ATG4D, ATG5, ATG7, ATG9A, ATIC, ATL1, ATL2, ATL3, ATM, ATMIN, ATN1, ATOH8, ATOSA,
ATOSB, ATOX1, ATP10A, ATP10D, ATP11A, ATP11AUN, ATP11B, ATP11C, ATP12A, ATP13A1, ATP13A2, ATP13A3, ATP13A4, ATP13A5, ATP1A1, ATP1A2, ATP1A3, ATP1A4, ATP1B1, ATP1B2, ATP1B3, ATP1B4, ATP23, ATP2A1, ATP2A2,
ATP2A3, ATP2B1, ATP2B2, ATP2B3, ATP2B4, ATP2C1, ATP2C2, ATP4A, ATP4B, ATP5F1A, ATP5F1B, ATP5F1C, ATP5F1D, ATP5F1E, ATP5F1EP2, ATP5IF1, ATP5MC1, ATP5MC2, ATP5MC3, ATP5ME, ATP5MF, ATP5MG, ATP5MJ, ATP5MK, ATP5PB,
ATP5PD, ATP5PF, ATP5PO, ATP6AP1, ATP6AP1L, ATP6AP2, ATP6V0A1, ATP6V0A2, ATP6V0A4, ATP6V0B, ATP6V0C, ATP6V0D1, ATP6V0D2, ATP6V0E1, ATP6V0E2, ATP6V1A, ATP6V1B1, ATP6V1B2, ATP6V1C1, ATP6V1C2, ATP6V1D, ATP6V1E1, ATP6V1F, ATP6V1G1, ATP6V1G2,
ATP6V1H, ATP7A, ATP7B, ATP8A1, ATP8A2, ATP8B1, ATP8B2, ATP8B3, ATP8B4, ATP9A, ATP9B, ATPAF1, ATPAF2, ATPSCKMT, ATR, ATRAID, ATRIP, ATRN, ATRNL1, ATRX, ATXN1, ATXN10, ATXN1L, ATXN2, ATXN2L,
ATXN3, ATXN3L, ATXN7, ATXN7L1, ATXN7L2, ATXN7L3, AUH, AUNIP, AUP1, AURKAIP1, AURKB, AUTS2, AVEN, AVIL, AVL9, AVPI1, AVPR1A, AVPR1B, AXDND1, AXIN1, AXIN2, AXL, AZGP1, AZI2, AZIN1,
AZIN2, AZU1, B1AKH7, B1B108, B1H0U8, B2M, B3GALNT1, B3GALNT2, B3GALT2, B3GALT5, B3GALT5-AS1, B3GALT6, B3GAT1, B3GAT2, B3GAT3, B3GLCT, B3GNT1, B3GNT3, B3GNT5, B3GNT7, B3GNT8, B3GNT9, B4DH84, B4DLE8, B4DNW2,
B4DUG6, B4GALNT1, B4GALNT2, B4GALNT3, B4GALNT4, B4GALT1, B4GALT2, B4GALT3, B4GALT4, B4GALT5, B4GALT6, B4GALT7, B5MC12, B8ZZ52, B8ZZR3, B8ZZY5, B9A007, B9A019, B9D1, B9D2, BAALC, BABAM1, BABAM2, BACE1, BACE2,
BACH1, BACH2, BAD, BAG1, BAG2, BAG3, BAG4, BAG5, BAG6, BAHCC1, BAHD1, BAIAP2, BAIAP2L1, BAIAP2L2, BAIAP3, BAK1, BAMBI, BANF1, BANF2, BANK1, BAP1, BARD1, BARHL1, BARHL2, BASP1,
BATF, BATF2, BATF3, BAX, BAZ1A, BAZ1B, BAZ2A, BAZ2B, BBC3, BBLN, BBOF1, BBS1, BBS10, BBS12, BBS2, BBS4, BBS5, BBS7, BBS9, BBX, BCAM, BCAN, BCAP29, BCAP31, BCAR1,
BCAR3, BCAS2, BCAS3, BCAS4, BCAT1, BCAT2, BCCIP, BCDIN3D, BCHE, BCKDHA, BCKDHB, BCKDK, BCL10, BCL11A, BCL2, BCL2L1, BCL2L10, BCL2L11, BCL2L12, BCL2L13, BCL2L14, BCL2L15, BCL2L2, BCL3, BCL6,
BCL6B, BCL7A, BCL7B, BCL7C, BCL9, BCL9L, BCLAF1, BCLAF3, BCO2, BCOR, BCORL1, BCR, BCS1L, BDH1, BDH2, BDKRB1, BDKRB2, BDNF, BDP1, BEAN1, BECN1, BEGAIN, BEND3, BEND4, BEND5,
BEND6, BEND7, BEST1, BEST3, BET1, BET1L, BEX1, BEX2, BEX3, BEX4, BEX5, BFAR, BFSP1, BGN, BHLHA9, BHLHE22, BHLHE23, BHLHE40, BHLHE41, BHMT, BHMT2, BICC1, BICD1, BICD2, BICDL1,
BICDL2, BICRA, BICRAL, BID, BIK, BIN1, BIN2, BIN3, BIRC2, BIRC3, BIRC5, BIRC6, BIRC7, BIRC8, BIVM, BKGD, BLACE, BLCAP, BLK, BLM, BLMH, BLNK, BLOC1S1, BLOC1S2, BLOC1S3,
BLOC1S4, BLOC1S6, BLTP1, BLTP2, BLTP3A, BLTP3B, BLVRA, BLVRB, BLZF1, BMAL1, BMERB1, BMF, BMI1, BMP1, BMP2, BMP2K, BMP3, BMP4, BMP6, BMP7, BMP8A, BMP8B, BMPER, BMPR1A, BMPR1B,
BMPR2, BMS1, BMX, BNC2, BNIP1, BNIP2, BNIP3, BNIP3L, BNIP5, BNIPL, BOC, BOD1, BOD1L1, BOK, BOLA1, BOLA2, BOLA2B, BOLA3, BORA, BORCS5, BORCS6, BORCS7, BPGM, BPHL, BPI,
BPIFA2, BPIFA3, BPIFB2, BPIFB3, BPIFB6, BPIFC, BPNT1, BPNT2, BPTF, BRAF, BRAP, BRAT1, BRCA1, BRCA2, BRCC3, BRD1, BRD10, BRD2, BRD3, BRD4, BRD7, BRD8, BRD9, BRDT, BRF1,
BRF2, BRI3, BRI3BP, BRICD5, BRINP1, BRINP2, BRINP3, BRIX1, BRMS1, BRMS1L, BROX, BRPF1, BRPF3, BRS3, BRSK1, BRSK2, BRWD1, BRWD3, BSCL2, BSDC1, BSG, BSN, BSND, BSPH1, BSPRY,
BST1, BST2, BSX, BTAF1, BTBD1, BTBD10, BTBD16, BTBD18, BTBD19, BTBD2, BTBD3, BTBD6, BTBD7, BTBD8, BTBD9, BTC, BTD, BTF3, BTF3L4, BTG1, BTG2, BTG3, BTK, BTN2A1, BTN2A2,
BTN3A1, BTN3A2, BTN3A3, BTNL8, BTNL9, BTRC, BUB1, BUB1B, BUB3, BUD13, BUD23, BUD31, BYSL, BZW1, BZW2, C10orf120, C10orf62, C10orf67, C10orf71, C10orf88, C10orf90, C10orf95, C11orf16, C11orf24, C11orf42,
C11ORF48, C11orf52, C11orf58, C11orf65, C11orf68, C11orf71, C11orf86, C11orf96, C12orf42, C12orf43, C12orf57, C12orf60, C12orf71, C12orf76, C14orf119, C14orf132, C14orf180, C14orf39, C14orf93, C15orf32, C15orf40, C15orf61, C15orf62, C16orf46, C16orf54,
C16orf78, C16orf86, C16orf89, C16orf96, C17orf100, C17orf107, C17orf58, C17orf75, C17orf78, C18ORF21, C18orf32, C18orf54, C18orf63, C19orf12, C19orf18, C19orf25, C19orf33, C19orf38, C19orf44, C19orf47, C19orf48P, C19orf53, C19orf81, C1D, C1GALT1,
C1GALT1C1, C1orf105, C1orf115, C1orf116, C1orf122, C1ORF134, C1orf141, C1orf159, C1orf162, C1orf174, C1orf185, C1orf198, C1orf21, C1orf216, C1orf220, C1orf226, C1orf35, C1orf50, C1orf52, C1orf53, C1orf54, C1orf56, C1orf74, C1orf87, C1orf94,
C1QA, C1QB, C1QBP, C1QC, C1QL2, C1QTNF1, C1QTNF12, C1QTNF4, C1QTNF6, C1QTNF7, C1QTNF8, C1QTNF9, C1QTNF9B, C1R, C1RL, C1S, C2, C20orf144, C20orf96, C21orf140, C21orf58, C21orf91, C22orf15, C22orf23, C22orf42,
C22orf46P, C2CD2, C2CD2L, C2CD3, C2CD4B, C2CD5, C2orf15, C2orf42, C2orf66, C2orf68, C2orf69, C2orf76, C2orf78, C2orf80, C3, C3AR1, C3orf18, C3orf36, C3orf38, C3orf52, C3orf62, C3orf70, C4A, C4B, C4BPA,
C4BPB, C4orf17, C4orf33, C4orf36, C4orf46, C4orf50, C5, C5AR1, C5AR2, C5orf15, C5orf22, C5orf24, C5orf34, C5orf46, C5orf47, C5orf52, C5orf58, C5orf63, C6, C6orf118, C6orf120, C6orf132, C6orf136, C6orf163, C6orf47,
C6ORF50, C6orf52, C6orf58, C6orf62, C6orf89, C7, C7orf25, C7orf57, C8A, C8B, C8G, C8orf33, C8orf34, C8orf44, C8orf48, C8orf58, C8orf76, C8orf82, C9, C9IZ59, C9J9V8, C9JKK2, C9JNN6, C9JYP6, C9orf163,
C9orf40, C9orf43, C9orf57, C9orf72, C9orf78, C9orf85, CA1, CA10, CA11, CA12, CA13, CA2, CA3, CA4, CA5B, CA6, CA7, CA8, CA9, CAAP1, CAB39, CAB39L, CABCOCO1, CABIN1, CABLES1,
CABLES2, CABP1, CABP4, CABP5, CABP7, CACFD1, CACHD1, CACNA1A, CACNA1B, CACNA1C, CACNA1D, CACNA1E, CACNA1G, CACNA1H, CACNA1I, CACNA1S, CACNA2D1, CACNA2D2, CACNA2D3, CACNA2D4, CACNB1, CACNB2, CACNB3, CACNB4, CACNG1,
CACNG2, CACNG3, CACNG6, CACTIN, CACUL1, CACYBP, CAD, CADM1, CADM2, CADM3, CADM4, CADPS, CADPS2, CAGE1, CALB1, CALB2, CALCOCO1, CALCOCO2, CALCR, CALCRL, CALD1, CALHM1, CALHM2, CALHM3, CALHM4,
CALHM5, CALHM6, CALM1, CALM2, CALM3, CALML3, CALML4, CALML5, CALML6, CALN1, CALR, CALU, CALY, CAMK1, CAMK1D, CAMK1G, CAMK2A, CAMK2D, CAMK2G, CAMK2N1, CAMK2N2, CAMK4, CAMKK1, CAMKK2, CAMKMT,
CAMKV, CAMLG, CAMP, CAMSAP1, CAMSAP2, CAMSAP3, CAMTA1, CAMTA2, CAND1, CAND2, CANT1, CANX, CAP1, CAP2, CAPG, CAPN1, CAPN10, CAPN11, CAPN12, CAPN13, CAPN14, CAPN15, CAPN2, CAPN3, CAPN5,
CAPN6, CAPN7, CAPN8, CAPN9, CAPNS1, CAPRIN1, CAPRIN2, CAPS, CAPS2, CAPZA1, CAPZA2, CAPZB, CARD10, CARD11, CARD14, CARD16, CARD19, CARD6, CARD8, CARD9, CARF, CARHSP1, CARINH, CARM1, CARMIL1,
CARMIL2, CARMIL3, CARNMT1, CARNS1, CARS1, CARS2, CARTPT, CASC3, CASD1, CASK, CASKIN1, CASKIN2, CASP1, CASP10, CASP14, CASP16P, CASP2, CASP3, CASP4, CASP5, CASP6, CASP7, CASP8, CASP9, CASQ1,
CASQ2, CASS4, CAST, CASTOR1, CASTOR2, CASTOR3P, CASZ1, CAT, CATIP, CATSPER2, CATSPERB, CATSPERD, CATSPERE, CATSPERG, CATSPERQ, CATSPERT, CATSPERZ, CAV1, CAV2, CAV3, CAVIN1, CAVIN2, CAVIN3, CAVIN4, CBARP,
CBFA2T2, CBFB, CBL, CBLB, CBLC, CBLIF, CBLL1, CBLL2, CBLN3, CBLN4, CBR1, CBR3, CBR4, CBS, CBX1, CBX3, CBX4, CBX5, CBX6, CBX7, CBX8, CBY1, CC2D1A, CC2D1B, CC2D2A,
CCAR1, CCAR2, CCBE1, CCDC102A, CCDC102B, CCDC106, CCDC107, CCDC110, CCDC112, CCDC116, CCDC117, CCDC12, CCDC120, CCDC121, CCDC122, CCDC124, CCDC125, CCDC126, CCDC127, CCDC13, CCDC134, CCDC136, CCDC137, CCDC138, CCDC14,
CCDC140, CCDC141, CCDC142, CCDC144A, CCDC144NL, CCDC146, CCDC148, CCDC149, CCDC15, CCDC150, CCDC152, CCDC154, CCDC158, CCDC159, CCDC160, CCDC163, CCDC167, CCDC170, CCDC171, CCDC172, CCDC174, CCDC175, CCDC178, CCDC18, CCDC180,
CCDC181, CCDC182, CCDC183, CCDC184, CCDC185, CCDC186, CCDC190, CCDC191, CCDC198, CCDC22, CCDC24, CCDC25, CCDC27, CCDC28A, CCDC28B, CCDC3, CCDC30, CCDC32, CCDC33, CCDC34, CCDC38, CCDC39, CCDC40, CCDC42, CCDC43,
CCDC47, CCDC50, CCDC51, CCDC57, CCDC59, CCDC6, CCDC61, CCDC62, CCDC63, CCDC66, CCDC68, CCDC69, CCDC7, CCDC70, CCDC71, CCDC73, CCDC74A, CCDC74B, CCDC77, CCDC78, CCDC8, CCDC80, CCDC81, CCDC82, CCDC83,
CCDC85A, CCDC85B, CCDC85C, CCDC86, CCDC87, CCDC88A, CCDC88B, CCDC88C, CCDC89, CCDC9, CCDC90B, CCDC91, CCDC92, CCDC93, CCDC97, CCDC9B, CCHCR1, CCIN, CCK, CCKAR, CCKBR, CCL13, CCL14, CCL17, CCL19,
CCL2, CCL21, CCL23, CCL26, CCL28, CCL3, CCL3L1, CCL4, CCL4L1, CCL5, CCL8, CCM2, CCM2L, CCN1, CCN2, CCN3, CCN4, CCN5, CCNA2, CCNB1, CCNB1IP1, CCNB2, CCNB3, CCNC, CCND1,
CCND2, CCND3, CCNDBP1, CCNE1, CCNE2, CCNG1, CCNG2, CCNH, CCNI, CCNI2, CCNJ, CCNJL, CCNK, CCNL1, CCNL2, CCNP, CCNQ, CCNT1, CCNT2, CCNY, CCNYL1, CCP110, CCR1, CCR10, CCR2,
CCR3, CCR5, CCR6, CCR9, CCRL2, CCS, CCSAP, CCSER1, CCSER2, CCT2, CCT3, CCT4, CCT5, CCT6A, CCT6B, CCT7, CCT8, CCT8L2, CCZ1, CCZ1B, CD101, CD109, CD14, CD151, CD163,
CD163L1, CD164, CD164L2, CD180, CD1A, CD1B, CD1D, CD1E, CD2, CD200, CD209, CD22, CD226, CD244, CD247, CD248, CD27, CD274, CD276, CD2AP, CD2BP2, CD300A, CD300C, CD300E, CD300LD,
CD300LD-AS1, CD300LF, CD300LG, CD302, CD320, CD33, CD34, CD36, CD37, CD38, CD3D, CD3E, CD3G, CD4, CD40, CD44, CD46, CD47, CD48, CD5, CD52, CD53, CD55, CD58, CD59,
CD5L, CD6, CD63, CD68, CD69, CD72, CD74, CD79A, CD79B, CD81, CD82, CD83, CD84, CD86, CD8A, CD8B, CD9, CD93, CD96, CD99, CD99L2, CDA, CDADC1, CDAN1, CDC123,
CDC14A, CDC14B, CDC16, CDC20, CDC20B, CDC23, CDC25B, CDC25C, CDC26, CDC27, CDC34, CDC37, CDC37L1, CDC40, CDC42, CDC42BPA, CDC42BPB, CDC42BPG, CDC42EP1, CDC42EP2, CDC42EP3, CDC42EP4, CDC42EP5, CDC42SE1, CDC42SE2,
CDC50A, CDC50B, CDC5L, CDC6, CDC7, CDC73, CDCA2, CDCA3, CDCA5, CDCA7, CDCA7L, CDCA8, CDCP1, CDH1, CDH10, CDH11, CDH12, CDH13, CDH17, CDH18, CDH19, CDH2, CDH20, CDH22, CDH23,
CDH24, CDH26, CDH3, CDH4, CDH5, CDH6, CDH7, CDH8, CDH9, CDHR1, CDHR2, CDHR3, CDHR4, CDHR5, CDIN1, CDIP1, CDIPT, CDK1, CDK10, CDK11A, CDK12, CDK13, CDK14, CDK15, CDK16,
CDK17, CDK18, CDK19, CDK2, CDK20, CDK2AP1, CDK2AP2, CDK4, CDK5, CDK5R1, CDK5R2, CDK5RAP1, CDK5RAP2, CDK5RAP3, CDK6, CDK7, CDK8, CDK9, CDKAL1, CDKL1, CDKL2, CDKL3, CDKL4, CDKL5, CDKN1A,
CDKN1B, CDKN1C, CDKN2A, CDKN2AIP, CDKN2B, CDKN2C, CDKN2D, CDKN3, CDNF, CDO1, CDON, CDPF1, CDR1, CDR2, CDR2L, CDRT15P3, CDRT4, CDS1, CDS2, CDT1, CDV3, CDYL, CDYL2, CEACAM1, CEACAM16,
CEACAM18, CEACAM19, CEACAM21, CEACAM4, CEACAM5, CEACAM6, CEBPB, CEBPD, CEBPE, CEBPG, CEBPZ, CEBPZOS, CECR2, CELA1, CELF1, CELF2, CELF3, CELF4, CELF5, CELF6, CELSR2, CELSR3, CEMIP2, CEMP1, CENATAC,
CEND1, CENPA, CENPB, CENPBD1P, CENPC, CENPE, CENPF, CENPH, CENPI, CENPL, CENPM, CENPN, CENPO, CENPP, CENPQ, CENPT, CENPU, CENPV, CENPW, CEP104, CEP112, CEP120, CEP126, CEP128, CEP131,
CEP135, CEP15, CEP152, CEP162, CEP164, CEP170, CEP170B, CEP19, CEP192, CEP20, CEP250, CEP290, CEP295, CEP350, CEP41, CEP43, CEP44, CEP55, CEP57, CEP57L1, CEP63, CEP68, CEP70, CEP72, CEP76,
CEP78, CEP83, CEP85, CEP85L, CEP89, CEP97, CEPT1, CERCAM, CERK, CERKL, CERS2, CERS3, CERS4, CERS5, CERS6, CERT1, CES1, CES2, CES3, CES4A, CES5A, CETN1, CETN2, CETN3, CFAP100,
CFAP107, CFAP119, CFAP126, CFAP141, CFAP144, CFAP144P1, CFAP157, CFAP161, CFAP20, CFAP20DC, CFAP210, CFAP221, CFAP251, CFAP263, CFAP299, CFAP300, CFAP36, CFAP410, CFAP418, CFAP44, CFAP45, CFAP47, CFAP52, CFAP53, CFAP54,
CFAP57, CFAP61, CFAP68, CFAP69, CFAP70, CFAP74, CFAP90, CFAP91, CFAP92, CFAP95, CFAP96, CFAP97, CFAP97D1, CFB, CFC1, CFC1B, CFD, CFDP1, CFH, CFHR1, CFHR2, CFHR3, CFHR4, CFHR5, CFI,
CFL1, CFL2, CFLAR, CFP, CFTR, CGAS, CGB2, CGB7, CGB8, CGGBP1, CGN, CGNL1, CGREF1, CGRRF1, CH25H, CHAC1, CHAC2, CHAD, CHADL, CHAF1A, CHAF1B, CHAMP1, CHCHD1, CHCHD2, CHCHD3,
CHCHD4, CHCHD5, CHCHD6, CHCHD7, CHD1, CHD1L, CHD2, CHD3, CHD4, CHD5, CHD6, CHD7, CHD8, CHD9, CHDH, CHEK2, CHERP, CHFR, CHGA, CHGB, CHI3L1, CHI3L2, CHIA, CHIC1, CHIC2,
CHID1, CHIT1, CHKA, CHL1, CHLSN, CHM, CHML, CHMP1A, CHMP2A, CHMP2B, CHMP3, CHMP4B, CHMP4C, CHMP5, CHMP6, CHMP7, CHN1, CHN2, CHODL, CHORDC1, CHP1, CHP2, CHPF, CHPF2, CHPT1,
CHRAC1, CHRD, CHRDL1, CHRDL2, CHRFAM7A, CHRM1, CHRM2, CHRM3, CHRNA1, CHRNA10, CHRNA3, CHRNA4, CHRNA5, CHRNA7, CHRNA9, CHRNB1, CHRNB3, CHRNB4, CHRNE, CHST1, CHST10, CHST11, CHST12, CHST14, CHST15
